Organism: Homo sapiens
Source: ChEA3 tissue library, lymphatic
Content: genes co-expressed with the factor in samples of this tissue

Co-expressed genes (300):
RP4-593A12.1, HSFY1P1, AC093787.1, RP11-222O23.1, AC000362.1, AC007136.1, OR10U1P, RP11-598D12.5, COX6B1P1, UBFD1P1, RP11-1081L13.3, RPL30P16, MEMO1P5, HIGD1AP12, SLC25A1P4, AC016831.5, VN1R70P, RPL37P10, PABPC1P6, MARK2P12, CTD-2571L23.9, RP11-702L6.1, HMGB3P3, RP11-147B8.1, RP11-545G3.2,
RP11-377K22.2, SNRPCP18, RP11-274E7.1, RP11-166B2.9, RP11-680G24.7, RP11-958N24.4, RP11-468N14.5, RP11-555K2.1, MTCO3P27, RP11-96F8.1, RP11-12L8.2, RP11-589C21.2, MRPS31P1, TMF1P1, EEF1DP8, RPS29P6, RP11-490D19.11, RP11-146F11.3, RPS29P24, GNG5P5, RP11-1277H1.3, RP13-650G11.1, RP11-589M2.1, RP11-182J1.11, RP11-349F21.1,
RP11-310K10.1, RP11-153F5.2, RP11-432M8.13, RP11-149F8.4, CTD-2272G21.3, GARS1P1, RP13-146A14.1, RP1-276J11.3, RP11-419N10.6, RP11-841C19.4, CTB-147N14.4, RP11-510N19.2, RP11-752P2.1, RP11-51L5.4, KRTAP13-6P, RFKP2, OR6C71P, MRPS36P2, RP11-499P1.1, RP11-627K11.5, RP11-468N14.10, MTND4P18, RP11-616M22.9, POLR2LP1, RBMY2XP,
SRGNP1, RP11-361F19.1, RP11-510N19.3, NFU1P2, MRPS6P4, COX17P1, RP11-745A24.3, CBX3P8, RP11-80N2.2, RP11-225B17.1, RP11-336A10.7, RP11-77P16.3, SAPCD2P2, AC024361.1, RP11-5G18.2, RP11-373A6.1, MREGP1, RP3-450M14.1, RP11-521P1.1, SNRPGP11, RP11-666O2.1, RP11-13A1.2, AC078974.2, AC016727.3, BNIP3P35,
SDR42E1P4, RP1-85D24.2, RP11-585K6.2, CTD-2323K18.3, RP11-267M23.7, RP11-467I20.4, RP13-644M16.2, RP11-962G15.2, RP11-686N4.1, CYB5AP5, RP11-395B20.2, ANKRD54P1, RPL12P46, RP11-480G7.3, RP11-396C23.3, AC079907.1, MTND1P33, RP1-197J16.1, RP11-657G5.2, RP3-380C13.2, RPL32P14, AC053503.2, CTD-2151A2.2, PHKBP2, RP11-700E23.3,
BTG4P1, CYCSP12, RP11-88H1.1, COX6CP4, RP11-67H24.1, RP1-73A14.2, EIF4A3P1, RP11-521F1.1, IGHVIV-44-1, RP11-876F14.2, RP11-552E4.2, AC012306.2, CYP2C56P, ABC8-43014700C16.1, AC004386.3, AC005042.1, AC005176.3, AC006366.3, AC006390.4, AC006499.9, AC006989.2, AC007322.5, AC007967.2, AC008622.1, AC008641.1,
AC009121.1, AC009161.1, AC010086.5, AC010141.6, AC010518.2, AC011380.1, AC012363.1, AC016734.1, AC018902.1, AC022210.1, AC026185.1, AC026449.1, AC055866.1, AC063956.1, AC063956.2, AC069499.1, AC073130.2, AC074033.1, AC087651.1, AC091304.1, AC098784.1, AC104581.1, AC105009.1, AC107399.1, AC126407.1,
AC137527.2, AF228730.5, AJ239318.1, AL049872.1, AL050303.12, AL135842.1, AL138751.1, AL158839.1, AL162426.1, AL353997.11, AL356135.1, AL645922.1, AP001888.1, BRK1P2, CDY19P, CDY8P, CH17-184J24.2, CH17-184J24.3, CH17-184J24.4, CH17-184J24.5, CH17-220P3.1, CH17-220P3.2, CH17-220P3.3, CR753845.1, CR759815.1,
CR847794.1, CT476828.1, CT476828.10, CT476828.12, CT476828.13, CT476828.14, CT476828.15, CT476828.16, CT476828.17, CT476828.18, CT476828.19, CT476828.2, CT476828.23, CT476828.24, CT476828.25, CT476828.3, CT476828.4, CT476828.6, CT476828.7, CT476828.8, CT476828.9, CT47A10, CT47A2, CT47A3, CT47A4,
CT47A5, CT47A8, CT47A9, CTC-360J11.6, CTC-394G3.1, CTD-2031P19.4, CTD-2057D4.2, CTD-2151L9.2, CTD-2331H12.9, CTD-2351A8.1, CTD-2579N5.4, DUX4L1, DUX4L2, DUX4L3, DBET, DUX4L5, DUX4L6, DUX4L7, DUX4L8, FABP5P13, FAM90A18, FAM90A19, GAGE12C, GAGE12D, GRAMD4P6,
GS1-383H3.6, GU182339.6, GU182343.7, GU182354.3, GU182354.5, GU182358.3, HMGB1P22, HMGN1P32, HNRNPDLP3, HPRT1P3, IGHD1-1, IGHD1-14, IGHD1-20, IGHD1-26, IGHD1-7, IGHD1OR15-1A, IGHD1OR15-1B, IGHD2-21, IGHD4-11, IGHD4-17, IGHD4-23, IGHD4-4, IGHD4OR15-4A, IGHD4OR15-4B, IGHD5-12,
IGHD5-18, IGHD5-24, IGHD5-5, IGHD5OR15-5A, IGHD5OR15-5B, IGHD6-13, IGHD6-19, IGHD6-25, IGHD6-6, IGHD7-27, IGHVII-1-1, IGHVII-65-1, IGHVII-67-1, IGHVIII-22-2, IGHVIII-5-2, IGKV3-25, ISCUP1, KB-1410C5.4, KRTAP19-11P, KRTAP8-2P, KSR1P1, MICG, MRPS18BP1, MTCO2P24, MTCO2P4

Transcription factor: BHLHA9 (basic helix-loop-helix family member a9)
